GO term: pantothenate metabolic process
Species: Sus scrofa
Database: Gene Ontology annotations
Description: The chemical reactions and pathways involving pantothenate, the anion of pantothenic acid, the amide of beta-alanine and pantoic acid. It is a B complex vitamin that is a constituent of coenzyme A and is distributed ubiquitously in foods.
Identifier: GO:0015939
Synonyms: pantothenate metabolism; vitamin B5 metabolic process; vitamin B5 metabolism
Parent terms: is a modified amino acid metabolic process; is a monocarboxylic acid metabolic process
Aspect: biological process
Evidence codes: IBA biological aspect of ancestor; IEA electronic annotation; ISS sequence or structural similarity

Genes annotated directly (3):
- PANK2 (pantothenate kinase 2): involved in, IEA
- VNN1 (vanin 1): involved in, IBA; IEA; ISS
- VNN3 (vanin 3): involved in, IBA; IEA
